Organism: Homo sapiens
Source: Enrichr library huMAP
Set type: proteins that physically interact with the named protein or belong to its complex
Resource: http://proteincomplexes.org/

Genes (9):
ACTL6B ARID1A BCL7B BRD7 SMARCA2 SMARCA4 SMARCD3 SMARCE1 SS18L1

Gene list: ACTL6A
